Relations of Homo sapiens TEX264 in curated interaction databases, through Pathway Commons

TEX264 interacts with ABCC10 (IntAct/BioGRID) [PMID 26186194, 28514442, 33961781]; ACTBL2 (IntAct/BioGRID) [PMID 28514442, 33961781]; ADGRG3 (IntAct/BioGRID) [PMID 32296183]; APEX1 (BioGRID) [PMID 28986522]; ARL13B (IntAct/BioGRID) [PMID 32296183]; ATP2A1 (BioGRID) [PMID 34079125]; AXL (BioGRID) [PMID 35022314]; B3GAT1 (BioGRID) [PMID 34079125]; BCAP31 (BioGRID) [PMID 34079125]; BCAR1 (BioGRID) [PMID 33001583]; BUB1 (IntAct/BioGRID) [PMID 30021884]; C1orf43 (IntAct/BioGRID) [PMID 26186194, 28514442, 33961781]; CA9 (BioGRID) [PMID 28692057]; CACNG4 (BioGRID) [PMID 33961781]; CCDC47 (BioGRID) [PMID 35271311]; CD70 (BioGRID) [PMID 33961781]; CEP131 (IntAct/BioGRID) [PMID 26186194, 28514442, 33961781]; CERS4 (IntAct/BioGRID) [PMID 32296183]; CFTR (IntAct) [PMID 36012204]; CHEK2 (IntAct/BioGRID) [PMID 26186194, 28514442, 33961781]; CKAP4 (BioGRID) [PMID 34079125]; CLDN2 (IntAct/BioGRID) [PMID 32296183]; CLK2 (IntAct/BioGRID) [PMID 32707033]; CLN6 (IntAct/BioGRID) [PMID 32296183]; COPB2 (BioGRID) [PMID 35271311].
TEX264 interacts with COQ9 (IntAct/BioGRID) [PMID 32296183]; CREB3L1 (IntAct/BioGRID) [PMID 32296183]; CSNK1A1 (IntAct/BioGRID) [PMID 26186194, 28514442, 33961781]; CSNK1D (BioGRID) [PMID 26186194]; CSNK1E (BioGRID) [PMID 26186194]; CTDNEP1 (BioGRID) [PMID 26186194]; CUEDC1 (BioGRID) [PMID 33961781]; CXADR (BioGRID) [PMID 34079125]; DERL1 (BioGRID) [PMID 34079125]; DHFR2 (BioGRID) [PMID 34079125]; DIP2A (BioGRID) [PMID 26186194, 33961781]; DNAJC1 (BioGRID) [PMID 33957083]; DNAJC14 (BioGRID) [PMID 33957083]; DNAJC16 (BioGRID) [PMID 33957083]; DNAJC25 (BioGRID) [PMID 33957083]; EDA (IntAct/BioGRID) [PMID 26186194, 28514442, 33961781]; EDEM1 (BioGRID) [PMID 32423001]; ELOVL5 (BioGRID) [PMID 34079125]; EMD (BioGRID) [PMID 34079125]; EMP1 (IntAct/BioGRID) [PMID 32296183]; ENTPD2 (BioGRID) [PMID 33961781]; ENTPD7 (IntAct/BioGRID) [PMID 26186194, 28514442, 33961781]; ERGIC1 (BioGRID) [PMID 34079125]; ERGIC2 (BioGRID) [PMID 34079125]; EVA1C (BioGRID) [PMID 26186194].
TEX264 interacts with FAM209A (IntAct/BioGRID) [PMID 32296183]; FFAR2 (IntAct/BioGRID) [PMID 32296183]; FFAR3 (IntAct/BioGRID) [PMID 32296183]; FKBP8 (BioGRID) [PMID 32877691]; FOXK1 (BioGRID) [PMID 26186194]; GABARAP (BioGRID) [PMID 31006538]; GABARAPL1 (BioGRID) [PMID 31006538]; GABARAPL2 (IntAct/BioGRID) [PMID 32296183]; GDPD5 (IntAct/BioGRID) [PMID 28514442, 33961781]; GJA1 (BioGRID) [PMID 34079125]; GJB1 (IntAct/BioGRID) [PMID 32296183]; GJD3 (BioGRID) [PMID 34079125]; GPR152 (IntAct/BioGRID) [PMID 32296183]; GPR42 (IntAct/BioGRID) [PMID 32296183]; HLA-DMB (BioGRID) [PMID 33961781]; HMOX1 (IntAct/BioGRID) [PMID 26186194, 28514442, 33961781]; HMOX2 (BioGRID) [PMID 33961781]; HSD17B11 (BioGRID) [PMID 34079125]; HSD3B7 (BioGRID) [PMID 34079125]; ICAM2 (BioGRID) [PMID 33961781]; ISLR (IntAct/BioGRID) [PMID 26186194, 28514442, 33961781]; JPH1 (BioGRID) [PMID 26186194]; LAMP2 (BioGRID) [PMID 34079125]; LGALS9 (BioGRID) [PMID 31995728]; LHFPL4 (IntAct/BioGRID) [PMID 32296183].
TEX264 interacts with LHFPL5 (IntAct/BioGRID) [PMID 32296183]; LMAN1 (BioGRID) [PMID 34079125]; LMNA (BioGRID) [PMID 32344865, 34079125]; LMNB1 (BioGRID) [PMID 34079125]; LNPK (BioGRID) [PMID 34079125]; LRRC59 (BioGRID) [PMID 34079125]; LRRC61 (BioGRID) [PMID 33957083]; MAN1B1 (BioGRID) [PMID 33961781]; MAP1LC3A (BioGRID) [PMID 31006538]; MAP1LC3B (BioGRID) [PMID 31006538]; MAP4K4 (IntAct/BioGRID) [PMID 26186194, 28514442]; MAPK6 (BioGRID) [PMID 26972000]; MARCKS (BioGRID) [PMID 34079125]; MCM10 (IntAct/BioGRID) [PMID 26186194, 28514442, 33961781]; MFF (IntAct/BioGRID) [PMID 32296183]; MINK1 (IntAct/BioGRID) [PMID 26186194, 28514442, 33961781]; MS4A3 (IntAct/BioGRID) [PMID 32296183]; MTCH2 (BioGRID) [PMID 27684187]; NGB (BioGRID) [PMID 31405213]; NKX3-1 (BioGRID) [PMID 18816836]; NTRK3 (IntAct/BioGRID) [PMID 35384245]; NUP155 (BioGRID) [PMID 34079125]; NUP35 (BioGRID) [PMID 32344865]; OPRM1 (IntAct/BioGRID) [PMID 32296183]; OSBPL8 (BioGRID) [PMID 26186194].
TEX264 interacts with OTULINL (BioGRID) [PMID 31056421]; PANX1 (BioGRID) [PMID 34079125]; PCDHB3 (BioGRID) [PMID 33961781]; PCDHGB5 (BioGRID) [PMID 33961781]; PCDHGC4 (BioGRID) [PMID 33961781]; PDE3B (IntAct/BioGRID) [PMID 26186194, 28514442, 33961781]; PDZD8 (BioGRID) [PMID 26186194]; PER1 (IntAct/BioGRID) [PMID 26186194, 28514442, 33961781]; PIGH (BioGRID) [PMID 33961781]; PLD1 (IntAct/BioGRID) [PMID 26186194, 28514442, 33961781]; PLD2 (BioGRID) [PMID 26186194, 33961781]; PLEKHA4 (BioGRID) [PMID 31091453]; PLEKHG4 (BioGRID) [PMID 26186194]; PNPLA6 (BioGRID) [PMID 26186194]; POTEI (IntAct/BioGRID) [PMID 26186194, 28514442, 33961781]; PREB (BioGRID) [PMID 33961781]; PTPN1 (BioGRID) [PMID 32877691]; PXMP2 (BioGRID) [PMID 34079125]; RAB11A (BioGRID) [PMID 34079125]; RAB35 (BioGRID) [PMID 34079125]; RAB3B (BioGRID) [PMID 34079125]; RAB5A (BioGRID) [PMID 34079125]; RAB5C (BioGRID) [PMID 34079125]; RAB7A (BioGRID) [PMID 34432599]; RAB9A (BioGRID) [PMID 34079125].
TEX264 interacts with REEP5 (BioGRID) [PMID 34079125]; RHBDD1 (BioGRID) [PMID 31177093]; RHBDF2 (BioGRID) [PMID 31177093]; RHOA (BioGRID) [PMID 31871319]; RMDN3 (BioGRID) [PMID 32877691]; RND2 (BioGRID) [PMID 31871319]; RNF4 (BioGRID) [PMID 29180619]; RPN1 (BioGRID) [PMID 34079125]; RPN2 (BioGRID) [PMID 34079125]; SEC61B (BioGRID) [PMID 32788342, 34079125, 35271311]; SEC62 (BioGRID) [PMID 34079125]; SEC63 (BioGRID) [PMID 33957083]; SEMA4C (BioGRID) [PMID 33961781]; SHISA3 (BioGRID) [PMID 33961781]; SLC10A2 (IntAct/BioGRID) [PMID 32296183]; SLC25A46 (BioGRID) [PMID 32877691]; SLC34A2 (IntAct/BioGRID) [PMID 32296183]; SLC35F2 (BioGRID) [PMID 33961781]; SMIM3 (IntAct/BioGRID) [PMID 32296183]; SNX14 (IntAct/BioGRID) [PMID 26186194, 28514442, 33961781]; SPINT2 (IntAct/BioGRID) [PMID 26186194, 28514442]; SSR1 (BioGRID) [PMID 34079125]; ST7 (BioGRID) [PMID 29395067]; STAT1 (BioGRID) [PMID 26186194]; STIM1 (BioGRID) [PMID 34079125].
TEX264 interacts with STX4 (BioGRID) [PMID 34079125]; STX7 (BioGRID) [PMID 34079125]; SUN1 (BioGRID) [PMID 26186194]; SYVN1 (BioGRID) [PMID 31056421]; TBL2 (BioGRID) [PMID 33961781]; TCTN2 (IntAct/BioGRID) [PMID 26638075]; TERF2 (IntAct/BioGRID) [PMID 26186194, 28514442, 33961781]; TM4SF18 (IntAct/BioGRID) [PMID 32296183]; TMEM216 (IntAct/BioGRID) [PMID 26638075]; TMEM30A (IntAct/BioGRID) [PMID 26186194, 28514442, 33961781]; TMEM31 (BioGRID) [PMID 32296183]; TMEM79 (IntAct/BioGRID) [PMID 25416956, 31515488, 32296183]; TMEM9B (BioGRID) [PMID 33961781]; TMPO (BioGRID) [PMID 34079125]; TMPRSS11B (BioGRID) [PMID 34709727]; TMPRSS4 (BioGRID) [PMID 34709727]; TMT1A (BioGRID) [PMID 34079125]; TRIM67 (BioGRID) [PMID 36215168]; TSPAN12 (IntAct/BioGRID) [PMID 32296183]; TYW1B (IntAct/BioGRID) [PMID 26186194, 28514442]; UPK3BL1 (BioGRID) [PMID 26186194]; VANGL2 (BioGRID) [PMID 26186194].